# HES5 (hes family bHLH transcription factor 5)

Organism: Homo sapiens
Source: ChEA3 tissue library, muscle
Content: genes co-expressed with the factor in samples of this tissue

Co-expressed genes (300):
RPL41P2, RP11-761N21.2, RPS20P35, RAX, EYA1, AC006509.7, RP11-179A10.2, RPS20P2, VSX2, CCNI2, HTATSF1P1, RP11-290O12.1, AC016700.6, RP11-390K5.1, SOX2, SPATA4, RP11-24B13.2, RGS16, Z97634.3, CH507-152C13.3, SCYL3, UBXN6, RPS23P8, CRABP1, RPL39P3,
SLC60A2P1, RPS6P7, DCD, DAPL1, PAX6, MTND6P10, RP11-113I24.1, RP11-328L11.1, MYADML, AC005255.3, MTND1P23, RP11-1217F2.18, CRB1, FGF19, MMAB, ZNF688, RGS12, RP11-154D6.2, ATOH7, RP11-694O4.1, SPATA17, HSPA1A, DNAJB1, GARIN2, PLD5,
RP1-190J20.2, CTD-2224J9.4, HSPA1B, RP11-344L13.1, ZNF333, RP11-484L7.1, RP5-994D16.11, MTND6P13, RP11-358L22.2, RP11-404E12.1, RP6-166C19.22, NF1P3, RIT1, MSR1, CXCL2, AP000619.5, RP11-354K4.1, RP13-93L13.2, RP11-1217F2.17, RP11-563H6.1, RBM22P2, PCDHA1, PLSCR5, LYPD4, HNRNPDP2,
RP11-567B20.2, AC026271.5, POU4F2, MTND2P6, TBR1, MIXL1, RHD, SHH, HNRNPA1P40, RP5-928E24.4, MT-CYB, KLF2, SELE, ARHGEF26, AC073055.2, RP11-185J20.2, SPRR1B, RP11-331O9.2, PRRG3, FEZF1, B3GAT2, TYR, RPS29P24, C11orf96, OTX2,
ICAM1, ZFP36, JUNB, RP3-468B3.4, CTD-2272G21.1, GJA4, RP11-483E23.3, RP11-628J14.1, MTND2P7, CAPN12, CCDC74BP1, TAGLN3, BEX3, GCNT4, BEX1, CTC-575D19.1, BLOC1S3, KATNBL1P1, NEUROG1, GALP, MAGEA3, CMB9-22P13.1, NANOGNBP1, RFC3P1, NEUROD1,
RPSAP48, MC4R, RP4-724P12.2, GPM6A, NFKBIA, HDHD3, AP000568.2, SRGAP1, ZNF397, LCMT2, AMER3, RPS27P18, APOBEC3D, LHX2, GAGE12H, ANKRD13D, RP11-298E10.1, OR4U1P, MAGEA12, AC005752.10, TTR, FABP7, RP11-649E7.8, EXPH5, BTN3A2,
AGGF1P5, TCEAL5, PAX5, RAB28P1, DCT, RPL13AP5, OR5A1, CEACAMP3, VN1R17P, CSAG1, RP11-93O17.2, CDKN1C, CMAS, IFITM3, MLLT3, RP11-107P7.2, AC005178.1, OTX1, DSCAM, OR4K6P, RP3-416J7.1, AC012497.2, NRARP, PPM1K, OR8A3P,
NCBP2AS2, RP11-123C21.2, OR4F5, PDE6D, CELF4, RP11-101B14.1, BCL11A, LLPHP1, MTCO3P4, LARP7P1, OR7E28P, RD3L, PTAFR, LRRC4C, TNFRSF18, RP11-35D5.4, RP11-324H7.1, PDPN, VN1R36P, OPRPN, KCNJ8, RP3-499B10.3, FABP5P4, FCER2, ATP6V1B1,
CCK, TRIM77BP, MAGEA2, APOOP1, AC112719.1, BTBD17, CRYBA1, TMED4, STK31, JUND, SLC3A1, BMPR1B, NEUROD2, RPS3AP6, FAM107A, DUSP8, AL031601.5, GJD2, RPS3AP4, OR4K12P, CRYBB1, YWHAZP8, RPL35P5, RP11-325M4.2, RP11-115A15.4,
RP11-814M22.2, RP11-1267H10.3, SOCS2, MTND6P8, SLC26A4, LYRM1, STPG1, CNNM2, BCL3, HES1, HSPE1P4, RP11-390C19.1, CDC42SE2, RP11-1396O13.15, STK33P1, DMRT3, RP11-461G12.2, LTB4R2, TUBBP11, BHLHE22, OR5W1P, ESRRB, RP11-691N7.6, JUN, MTHFS,
ISCA2, EI24, NTNG1, GTF2IP13, MARCKSL1P2, RIC8B, RP11-120B7.1, PCDHA5, TRIM47, HS3ST1, CTD-2062F14.2, RP11-483E23.9, SLC5A2, RP11-408E5.4, ZNHIT1, CTD-2521M24.4, PCP4, LY6H, IGHVII-65-1, MTND6P25, AC010655.1, SOX10, GS1-345D13.1, OR8B2, PAQR8,
OR5T3, OR8V1P, CSAG3, IGLJ5, BAP1, OR6C3, SIX3, OLIG3, HSPA7, SLC2A4, RP11-289E15.1, XXBAC-BPGBPG34I8.2, NPPC, ZPR1, RP11-617J18.1, F8A1, MTND6P16, RP4-614C10.4, ADAMTS4, TAAR9, MALSU1, AC079922.2, PIM3, RND1, CLSTN3
